TG(18:4(6Z,9Z,12Z,15Z)/20:4(5Z,8Z,11Z,14Z)/o-18:0)
Homo sapiens, Harmonizome dataset HMDB Metabolites of Enzymes

Link: http://www.hmdb.ca/metabolites/HMDB55476
Set type: metabolite
Association: protein-metabolite associations by manual literature curation
Measurement: association by literature curation

Genes (34):
- DGAT2 (diacylglycerol O-acyltransferase 2)
- MOGAT3 (monoacylglycerol O-acyltransferase 3)
- CETP (cholesteryl ester transfer protein)
- PNPLA4 (patatin like domain 4, phospholipase and triacylglycerol lipase)
- DGAT1 (diacylglycerol O-acyltransferase 1)
- APOA5 (apolipoprotein A5)
- PLB1 (phospholipase B1)
- MOGAT2 (monoacylglycerol O-acyltransferase 2)
- APOB (apolipoprotein B)
- LIPA (lipase A, lysosomal acid type)
- LIPF (lipase F, gastric type)
- SLC27A1 (solute carrier family 27 member 1)
- CEL (carboxyl ester lipase)
- PNLIPRP1 (pancreatic lipase related protein 1)
- LIPE (lipase E, hormone sensitive type)
- APOA4 (apolipoprotein A4)
- PNPLA3 (patatin like domain 3, 1-acylglycerol-3-phosphate O-acyltransferase)
- MOGAT1 (monoacylglycerol O-acyltransferase 1)
- LPL (lipoprotein lipase)
- PNLIPRP2 (pancreatic lipase related protein 2 (gene/pseudogene))
- CPT2 (carnitine palmitoyltransferase 2)
- CES1 (carboxylesterase 1)
- APOC3 (apolipoprotein C3)
- LIPG (lipase G, endothelial type)
- MGLL (monoglyceride lipase)
- CD36 (CD36 molecule (CD36 blood group))
- LIPC (lipase C, hepatic type)
- CPT1B (carnitine palmitoyltransferase 1B)
- MTTP (microsomal triglyceride transfer protein)
- APOE (apolipoprotein E)
- APOA1 (apolipoprotein A1)
- PNLIP (pancreatic lipase)
- P4HB (prolyl 4-hydroxylase subunit beta)
- CPT1A (carnitine palmitoyltransferase 1A)
